Organism: Mus musculus
Source: Enrichr library MGI Mammalian Phenotype Level 4 2024
Set type: genes associated with a phenotype
Resource: http://www.informatics.jax.org/

Genes (28):
Fbn2 Gmpr Lrrk1 Dlx6 Xrcc5 Zmpste24 Amelx Sik3 Hbs1l Fgfr3 Twist1 Colec10 Duoxa2 Ttc28 Ednra Runx2 Dlx5 Kat14 Tnfsf11 Foxi3 Chuk Eya1 Spred1 Dlx2 Rspo2
Idua Zic3 Ids

Set: Abnormal Zygomatic Bone Morphology MP:0005270
